Transcription factor: BORCS8-MEF2B (BORCS8-MEF2B readthrough)
Species: Homo sapiens
Database: ChEA3 tissue library, lung
Content: genes co-expressed with the factor in samples of this tissue

Co-expressed genes (300):
SIRT6, NDOR1, BCL2L12, BYSL, NOP2, ADCK5, RRP9, CHTF18, CTU2, HNRNPAB, TMEM259, GAPDH, CCDC137, ZNF653, FBXL6, TRAIP, AJM1, USP5, KCTD13, FASTK, SF3A2, ZNF282, CACTIN, AURKB, VAX2,
WDR4, NOC4L, POLR2A, DNAJC11, SACK1D, KLF16, MMP17, GSS, C1orf122, TROAP, TRAPPC14, PPAN, RHOT2, FARSA, REXO4, REEP4, WDR18, TRMT61A, DCAF15, HROB, RP11-475E11.9, HGS, CDC37, CTPS1, TRMT1,
MAP3K14, PFDN6, PLEKHN1, EIF3G, WDR46, RING1, RAD54L, PKMYT1, RAVER1, DDX27, DHX37, ACAD9, DAP3, GBX2, KREMEN2, PYCR3, EMD, FZR1, PTBP1, RPS6KB2, DAMA-236L13.20, HSF1, RTEL1, RNF126, GPS1,
CDK11B, SRSF2, DDX12P, TEDC2, TWNK, PPP1CA, ATXN7L2, SMG5, MYBBP1A, TRAP1, MECR, CDCA3, CLASRP, UBALD1, CTB-60B18.22, ABCF1, ADRM1, RRM2, TIMM44, MCIDAS, E4F1, RCC1, NCDN, TRMT61B, EIF5A,
DVL2, CCDC86, DDN, PMS2P1, NAA10, TEAD4, ATG4B, PXN, SGTA, THOP1, ZNF628, FSCN1, TBL3, NKX6-1, ERI3, ABCB8, PPIA, PMF1-BGLAP, PWP2, ISL2, SEMA4D, RANGAP1, NMT1, NSUN2, USP39,
SART1, RHEBL1, PITX3, DOHH, CDC6, RP11-22B23.1, H1-10, XXBAC-BPG246D15.9, FANCA, BRME1, DAPK3, KCTD5, MEN1, GARIN5A, MAGOH, ISYNA1, VPS9D1, TRPC4AP, DDA1, U2AF2, CLTA, WDR70, NDUFV1, HMG20B, QSOX2,
CHERP, HCG4P5, TFAP2A, ALYREF, RP11-474G23.1, PEX14, TEKT4P2, CTD-2139B15.1, DDX49, RNF31, TARBP2, CPNE1, EXOSC3, C19orf81, RNF123, FBF1, VARS1, FAM24B, CLPB, ZNF696, PRKRIP1, NOC2L, TSC22D4, LRCH4, ASPHD1,
CPTP, TK1, SF3B4, KIF22, AC145212.1, PIAS4, DHX16, AC006538.4, FAAP100, DUS3L, PUS1, UFSP1, MRPL38, SNRPA, LRPPRC, TOP1MT, RBM14-RBM4, KRI1, KIFC1, RP11-977G19.10, CCDC61, PDSS1, CLNS1A, RFC5, UBE2S,
SAP30BP, ENDOG, SNAPC2, YJU2, TPI1P2, TCHH, AUP1, SHC1, CDC45, SLX9, PUS7, SLC5A6, METTL1, PDF, FANCG, AC141586.5, PSMD1, PCSK4, MRPL37, AC006486.9, DRAP1, RHBDD3, HNRNPM, DDX47, RP11-80H5.5,
MCAT, RMND1, ZNF787, GTPBP3, CLUH, POC1A, OR10AE3P, SIRT7, ZFPM1, ST20-MTHFS, PHOSPHO2, SSBP4, MLF2, SLC16A1, RPP25, ELAC2, PMS2P4, ZNF786, KLF2P3, TMEM217, EZH2, CDC20, DLX2, EPOP, DGAT1,
CTC-512J12.6, CKS1B, RAB35, TAF13, CEP85, TFG, PTDSS2, RNF216, SRSF9, ZNF775, POLE4, CDCA8, INCENP, ANAPC7, ZC3HC1, AMOTL2, ACTR5, POLR2L, RNF121, H2AC3P, IGHMBP2, SAFB, CCDC71, EBNA1BP2, AC104532.2,
ARMC6, WRAP53, KCTD17, ADGRF3, CHCHD6, MYBL2, DECR2, KCNC3, CCDC124, ZNF865, ABCC11, RP11-49P4.7, BOLA2P1, NKX2-8, RELL2, HNRNPA2B1, CTD-2583A14.10, GDF9, DDX31, CSNK1G2, FAM50A, KHDC4, CIAO1, CCR10, SKIC2
